# Brittle cornea syndrome

Organism: Homo sapiens
Source: Orphanet rare diseases and associated genes

A rare, hereditary connective tissue disease characterized by severe ocular manifestations due to extreme corneal thinning and fragility with rupture in the absence of significant trauma, often leading to irreversible blindness. Extraocular manifestations comprise deafness, developmental hip dysplasia, and joint hypermobility.

Associated genes (2):
- PRDM5 (PR/SET domain 5): disease-causing germline mutation(s), PMID:21664999
- ZNF469 (zinc finger protein 469): disease-causing germline mutation(s), PMID:19661234 PMID:20938016

Identifier: ORPHA:90354
Parent terms: is a Ehlers-Danlos syndrome; is a Syndromic corneal dystrophy
